Relations of Homo sapiens IFT140 in curated interaction databases, through Pathway Commons

IFT140 interacts with ACSL3 (IntAct/BioGRID) [PMID 27173435]; ATG7 (BioGRID) [PMID 33961781]; C9orf163 (BioGRID) [PMID 33961781]; CELSR3 (IntAct) [PMID 12421765, 14681467]; CIAO2A (BioGRID) [PMID 33961781]; CIB2 (BioGRID) [PMID 33961781]; CRK (IntAct/BioGRID) [PMID 25814554]; CRYL1 (IntAct/BioGRID) [PMID 28514442, 33961781]; CTAG1A (BioGRID) [PMID 33961781]; CTAG1B (BioGRID) [PMID 33961781]; CUL3 (BioGRID) [PMID 35563538]; D2HGDH (BioGRID) [PMID 33961781]; DHFR (BioGRID) [PMID 33961781]; DISC1 (IntAct) [PMID 31413325]; DNAJC7 (IntAct/BioGRID) [PMID 28514442, 33961781]; DUSP16 (BioGRID) [PMID 33961781]; EEF1AKMT3 (BioGRID) [PMID 33961781]; FAM167A (BioGRID) [PMID 33961781]; FBXW11 (BioGRID) [PMID 25515538]; FBXW5 (BioGRID) [PMID 33961781]; FEZ1 (IntAct/BioGRID) [PMID 28514442, 33961781]; HSPB8 (BioGRID) [PMID 33961781]; IFT122 (IntAct/BioGRID) [PMID 26186194, 27173435, 27932497, 28514442, 29220510, 33961781]; IFT43 (IntAct/BioGRID) [PMID 27173435, 28514442, 33961781]; IFTAP (IntAct/BioGRID) [PMID 26186194, 28514442, 33961781].
IFT140 interacts with INF2 (BioGRID) [PMID 33961781]; NEK2 (IntAct/BioGRID) [PMID 21900206]; NIPSNAP1 (IntAct/BioGRID) [PMID 27173435]; NPAS1 (BioGRID) [PMID 33961781]; NSUN5P1 (BioGRID) [PMID 33961781]; NT5C (BioGRID) [PMID 33961781]; NTPCR (IntAct/BioGRID) [PMID 27173435]; NUDC (IntAct) [PMID 25036637]; NUP210P1 (BioGRID) [PMID 33961781]; PFDN1 (IntAct/BioGRID) [PMID 21900206]; PISD (IntAct/BioGRID) [PMID 27173435]; PLEKHG7 (BioGRID) [PMID 33961781]; PPARD (BioGRID) [PMID 33961781]; PPM1M (BioGRID) [PMID 33961781]; PPP4R1L (BioGRID) [PMID 33961781]; PTGES3 (BioGRID) [PMID 33961781]; PUDP (BioGRID) [PMID 33961781]; QKI (BioGRID) [PMID 33961781]; RANBP2 (IntAct/BioGRID) [PMID 20936779]; SOHLH1 (BioGRID) [PMID 33961781]; SULT1C4 (BioGRID) [PMID 33961781]; TFPT (BioGRID) [PMID 33961781]; TRIM10 (BioGRID) [PMID 33961781]; TRIM66 (BioGRID) [PMID 31753913]; TRMU (BioGRID) [PMID 33961781].
IFT140 interacts with TTC21A (IntAct) [PMID 30929735]; TTC21B (IntAct/BioGRID) [PMID 27173435, 27932497]; TULP2 (IntAct/BioGRID) [PMID 28514442, 33961781]; TULP3 (IntAct/BioGRID) [PMID 27173435, 27932497, 28514442, 33187986, 33961781]; UBXN6 (BioGRID) [PMID 33961781]; WDR19 (IntAct/BioGRID) [PMID 27173435, 27932497, 29220510]; WDR35 (IntAct/BioGRID) [PMID 27173435].
IFT140 is in a complex with IFT122 (IntAct/CORUM) [PMID 14681455, 20889716, 22118932, 23945166, 26498262, 27806291 and 1 more]; IFT43 (IntAct) [PMID 14681455, 22118932, 23945166, 26498262, 27806291, 29272450]; TTC21B (IntAct/CORUM) [PMID 14681455, 20889716, 22118932, 23945166, 26498262, 27806291 and 1 more]; WDR19 (IntAct/CORUM) [PMID 14681455, 20889716, 22118932, 23945166, 26498262, 27806291 and 1 more]; WDR35 (IntAct/CORUM) [PMID 14681455, 20889716, 22118932, 23945166, 26498262, 27806291 and 1 more].